Phenotype: Abnormality of the respiratory system
Species: Homo sapiens
Database: Human Phenotype Ontology gene annotations
Description: An abnormality of the respiratory system, which include the airways, lungs, and the respiratory muscles.
Identifier: HP:0002086
Synonyms: Respiratory abnormality
Parent terms: is a Phenotypic abnormality
Child terms with annotated genes: Abnormal respiratory system physiology (1580); Abnormal respiratory system morphology (1538); Neoplasm of the respiratory system (79)
Further genes annotated only to more specific terms: 2231

Genes with this phenotype in their diseases (54):
- ACTA1 (actin alpha 1, skeletal muscle): Congenital fiber-type disproportion myopathy (ORPHA:2020, frequent)
- AFF4 (ALF transcription elongation factor 4): Cognitive impairment-coarse facies-heart defects-obesity-pulmonary involvement-short stature-skeletal dysplasia syndrome (ORPHA:444077, very frequent)
- ALAD (aminolevulinate dehydratase): Porphyria due to ALA dehydratase deficiency (ORPHA:100924, occasional)
- ALG3 (ALG3 alpha-1,3- mannosyltransferase): ALG3-CDG (ORPHA:79321, frequent)
- ALG8 (ALG8 alpha-1,3-glucosyltransferase): Isolated polycystic liver disease (ORPHA:2924, occasional)
- ASAH1 (N-acylsphingosine amidohydrolase 1): Farber disease (ORPHA:333, frequent)
- ASXL1 (ASXL transcriptional regulator 1): Systemic mastocytosis with associated hematologic neoplasm (ORPHA:98849, occasional)
- ATRX (ATRX chromatin remodeler): Cushing disease (ORPHA:96253, occasional)
- BRAF (B-Raf proto-oncogene, serine/threonine kinase): Cushing disease (ORPHA:96253, occasional)
- CDH23 (cadherin related 23): Cushing disease (ORPHA:96253, occasional)
- CHCHD10 (coiled-coil-helix-coiled-coil-helix domain containing 10): Lower motor neuron syndrome with late-adult onset (ORPHA:276435, very rare)
- COL12A1 (collagen type XII alpha 1 chain): Bethlem muscular dystrophy (ORPHA:610, occasional)
- COL2A1 (collagen type II alpha 1 chain): Kniest dysplasia (ORPHA:485, very rare)
- COL6A1 (collagen type VI alpha 1 chain): Bethlem muscular dystrophy (ORPHA:610, occasional)
- COL6A2 (collagen type VI alpha 2 chain): Bethlem muscular dystrophy (ORPHA:610, occasional)
- COL6A3 (collagen type VI alpha 3 chain): Bethlem muscular dystrophy (ORPHA:610, occasional)
- FLCN (folliculin): Familial spontaneous pneumothorax (ORPHA:2903, very frequent)
- GCDH (glutaryl-CoA dehydrogenase): Glutaryl-CoA dehydrogenase deficiency (ORPHA:25, occasional)
- HACD1 (3-hydroxyacyl-CoA dehydratase 1): Congenital fiber-type disproportion myopathy (ORPHA:2020, frequent)
- HYLS1 (HYLS1 centriolar and ciliogenesis associated): Hydrolethalus (ORPHA:2189, frequent)
- IRAK1 (interleukin 1 receptor associated kinase 1): Pediatric systemic lupus erythematosus (ORPHA:93552, occasional)
- ITGA7 (integrin subunit alpha 7): Congenital fiber-type disproportion myopathy (ORPHA:2020, frequent)
- KIF7 (kinesin family member 7): Hydrolethalus (ORPHA:2189, frequent)
- KIT (KIT proto-oncogene, receptor tyrosine kinase): Systemic mastocytosis with associated hematologic neoplasm (ORPHA:98849, occasional)
- LRP5 (LDL receptor related protein 5): Isolated polycystic liver disease (ORPHA:2924, occasional)
- MAP3K20 (mitogen-activated protein kinase kinase kinase 20): Congenital fiber-type disproportion myopathy (ORPHA:2020, frequent)
- MYL2 (myosin light chain 2): Congenital fiber-type disproportion myopathy (ORPHA:2020, frequent)
- NEU1 (neuraminidase 1): Juvenile sialidosis type 2 (ORPHA:93399, occasional)
- NKX2-1 (NK2 homeobox 1): Brain-lung-thyroid syndrome (ORPHA:209905, frequent)
- NR3C1 (nuclear receptor subfamily 3 group C member 1): Cushing disease (ORPHA:96253, occasional)
- PLEC (plectin): Plectin-related limb-girdle muscular dystrophy R17 (ORPHA:254361, very rare)
- PLG (plasminogen): Hypoplasminogenemia (ORPHA:722, occasional)
- PRF1 (perforin 1): Familial hemophagocytic lymphohistiocytosis (ORPHA:540, frequent)
- PRKCSH (PRKCSH beta subunit of glucosidase II): Isolated polycystic liver disease (ORPHA:2924, occasional)
- SAT1 (spermidine/spermine N1-acetyltransferase 1): Pediatric systemic lupus erythematosus (ORPHA:93552, occasional)
- SEC63 (SEC63 protein translocation regulator): Isolated polycystic liver disease (ORPHA:2924, occasional)
- SELENON (selenoprotein N): Congenital fiber-type disproportion myopathy (ORPHA:2020, frequent)
- SLC35A2 (solute carrier family 35 member A2): SLC35A2-CDG (ORPHA:356961, frequent)
- SPP1 (secreted phosphoprotein 1): Pediatric systemic lupus erythematosus (ORPHA:93552, occasional)
- SRSF2 (serine and arginine rich splicing factor 2): Systemic mastocytosis with associated hematologic neoplasm (ORPHA:98849, occasional)
- STAT4 (signal transducer and activator of transcription 4): Pediatric systemic lupus erythematosus (ORPHA:93552, occasional)
- STK11 (serine/threonine kinase 11): Peutz-Jeghers syndrome (ORPHA:2869, occasional)
- STX11 (syntaxin 11): Familial hemophagocytic lymphohistiocytosis (ORPHA:540, frequent)
- STXBP2 (syntaxin binding protein 2): Familial hemophagocytic lymphohistiocytosis (ORPHA:540, frequent)
- SYNE1 (spectrin repeat containing nuclear envelope protein 1): Autosomal recessive ataxia, Beauce type (ORPHA:88644, very rare)
- TET2 (tet methylcytosine dioxygenase 2): Systemic mastocytosis with associated hematologic neoplasm (ORPHA:98849, occasional)
- TP53 (tumor protein p53): Cushing disease (ORPHA:96253, occasional)
- TPM2 (tropomyosin 2): Congenital fiber-type disproportion myopathy (ORPHA:2020, frequent)
- TPM3 (tropomyosin 3): Congenital fiber-type disproportion myopathy (ORPHA:2020, frequent)
- UNC13D (unc-13 homolog D): Familial hemophagocytic lymphohistiocytosis (ORPHA:540, frequent)
- USP48 (ubiquitin specific peptidase 48): Cushing disease (ORPHA:96253, occasional)
- USP8 (ubiquitin specific peptidase 8): Cushing disease (ORPHA:96253, occasional)
- VPS33A (VPS33A core subunit of CORVET and HOPS complexes): Mucopolysaccharidosis-like syndrome with congenital heart defects and hematopoietic disorders (ORPHA:505248, very frequent)
- WAC (WW domain containing adaptor with coiled-coil): Facial dysmorphism-developmental delay-behavioral abnormalities syndrome due to WAC point mutation (ORPHA:466950, frequent)
